Organism: Mus musculus
Source: singleCellBase
Tissue: Intestine

Markers, PMID 31848709 (5):
Cd68, Cd74, H2-Aa, Ms4a7, Tgfbi

Cell type: Macrophages, Intestine
Papers: Macrophage-tumor cell interaction promotes ATRT progression and chemoresistance
